protein refolding
Drosophila melanogaster, Gene Ontology annotations

The process carried out by a cell that restores the biological activity of an unfolded or misfolded protein, using helper proteins such as chaperones.

Identifier: GO:0042026
Parent terms: is a protein folding
Aspect: biological process
Evidence codes: IBA biological aspect of ancestor; IDA direct assay; IEA electronic annotation; ISM sequence model; ISS sequence or structural similarity

Genes annotated directly (14):
- CG11999 (uncharacterized protein): involved in, ISS
- CG14207 (uncharacterized protein): involved in, IDA PMID:26705243; IBA; ISM PMID:19715580
- CG4461 (uncharacterized protein): involved in, IBA; ISM PMID:19715580
- CG7409 (uncharacterized protein): involved in, IDA PMID:26705243; IBA; ISM PMID:19715580
- DnaJ-60 (DnaJ-like-60): involved in, ISS
- Hsc70-5 (Heat shock protein 70 cognate 5): involved in, ISS; IBA
- Hsp22 (Heat shock protein 22): involved in, IDA PMID:16572729; IBA; ISM PMID:19715580
- Hsp23 (Heat shock protein 23): involved in, IDA PMID:16572729; IDA PMID:26705243; IBA; IEA; 1 more
- Hsp26 (Heat shock protein 26): involved in, IDA PMID:16572729; IDA PMID:26705243; IBA; IEA; 1 more
- Hsp27 (Heat shock protein 27): involved in, IDA PMID:16572729; IDA PMID:26705243; IBA; IEA; 1 more
- Hsp67Ba (Heat shock gene 67Ba): involved in, IBA; ISM PMID:19715580
- Hsp67Bc (Heat shock gene 67Bc): involved in, IBA; ISM PMID:19715580
- l(2)efl (lethal (2) essential for life): involved in, IDA PMID:26705243; IBA; ISM PMID:19715580
- Roe1 (Roe1): involved in, ISS

Genes annotated directly: involved in, IBA (15):
- CG7182 (uncharacterized protein)
- Hsp70Bb (Heat shock protein 70 Bb)
- Droj2 (DnaJ-like-2)
- CG13133 (uncharacterized protein)
- DnaJ-H (DnaJ homolog)
- Hsp70Ba (Heat shock protein 70 Ba)
- Hsc70-1 (Heat shock protein 70 cognate 1)
- Hsc70-4 (Heat shock protein 70 cognate 4)
- Hsp70Bbb (Heat shock protein 70 Bbb)
- Hsc70-2 (Heat shock protein 70 cognate 2)
- Hsp68 (Heat shock protein 68)
- Hsp70Bc (Heat shock protein 70 Bc)
- Hsc70-3 (Heat shock protein 70 cognate 3)
- Hsp70Aa (Heat shock protein 70 Aa)
- Hsp70Ab (Heat shock protein 70 Ab)

Genes annotated directly: involved in, IEA (4):
- Hsp60A (Heat shock protein 60A)
- Hsp60B (Heat shock protein 60B)
- Hsp60C (Heat shock protein 60C)
- Hsp60D (Heat shock protein 60D)
